Organism: Homo sapiens
Source: Harmonizome dataset PFOCR Pathway Figure Associations 2024
Set type: pathway
Association: protein-pathway associations extracted from figures in published literature
Measurement: association by literature curation

Genes (8):
- HCK (HCK proto-oncogene, Src family tyrosine kinase)
- SYK (spleen associated tyrosine kinase)
- FYN (FYN proto-oncogene, Src family tyrosine kinase)
- LAT (linker for activation of T cells)
- MTOR (mechanistic target of rapamycin kinase)
- LYN (LYN proto-oncogene, Src family tyrosine kinase)
- BTK (Bruton tyrosine kinase)
- PDK1 (pyruvate dehydrogenase kinase 1)

Gene list: PMC3190874__F1
Immunoglobulin E Receptor Signaling and Asthma. (Pathway Figure Optical Character Recognition, )
Study: PMC3190874
Link: https://pfocr.wikipathways.org/figures/PMC3190874__F1.html
